Antidorcas marsupialis: curated Gene Ontology annotations
Source: UniProt-GOA
Evidence codes: ISS sequence or structural similarity

mitochondrial inner membrane (cellular component, GO:0005743)
- MT-CO3 (Cytochrome c oxidase subunit 3): located in, ISS
- MT-CYB (Cytochrome b): located in, ISS

respiratory chain complex IV (cellular component, GO:0045277)
- MT-CO3: part of, ISS

cytochrome-c oxidase activity (molecular function, GO:0004129)
- MT-CO3: enables, ISS

respiratory chain complex IV assembly (biological process, GO:0008535)
- MT-CO3: involved in, ISS
